phosphotransferase activity, paired acceptors
Aspergillus nidulans FGSC A4, Gene Ontology annotations

Catalysis of the transfer of two phosphate groups from a donor, such as ATP, to two different acceptors.

Identifier: GO:0016781
Parent terms: is a transferase activity, transferring phosphorus-containing groups
Child terms with annotated genes: pyruvate, water dikinase activity (1)
Aspect: molecular function
Evidence codes: IEA electronic annotation

Genes annotated directly (1):
- ANIA_05843 (protein pdkA): enables, IEA
